Organism: Homo sapiens
Source: miEAA, NPInter mature

microRNAs (30):
hsa-miR-1184, hsa-miR-125a-3p, hsa-miR-141-3p, hsa-miR-200a-3p, hsa-miR-26a-1-3p, hsa-miR-26a-2-3p, hsa-miR-302b-3p, hsa-miR-302d-3p, hsa-miR-3120-3p, hsa-miR-3128, hsa-miR-3145-3p, hsa-miR-338-3p, hsa-miR-374a-3p, hsa-miR-374b-3p, hsa-miR-409-3p, hsa-miR-424-3p, hsa-miR-4274, hsa-miR-4278, hsa-miR-4290, hsa-miR-4307, hsa-miR-493-3p, hsa-miR-503-3p, hsa-miR-508-3p, hsa-miR-521, hsa-miR-555,
hsa-miR-606, hsa-miR-624-3p, hsa-miR-630, hsa-miR-655-3p, hsa-miR-877-3p

microRNA set: ATP6V1B2
